Bladder Exstrophy
Homo sapiens, Enrichr library DisGeNET

Set type: genes associated with a disease
Resource: https://www.disgenet.org

Genes (9):
IL13, UPB1, WNT9B, ISL1, HTC2, MEGF6, WNT3, TP63, IL18
